GO term: integrin binding
Species: Mus musculus
Database: Gene Ontology annotations
Description: Binding to an integrin.
Identifier: GO:0005178
Parent terms: is a signaling receptor binding; is a protein-containing complex binding; is a cell adhesion molecule binding
Child terms with annotated genes: integrin binding involved in cell-matrix adhesion (5)
Aspect: molecular function
Evidence codes: IBA biological aspect of ancestor; IDA direct assay; IEA electronic annotation; IMP mutant phenotype; IPI physical interaction; ISO sequence orthology; ISS sequence or structural similarity; NAS non-traceable author statement; TAS traceable author statement

Genes annotated directly (53):
- Actn1 (actinin, alpha 1): enables, IPI with Itgb1 PMID:11223950; IEA; ISO
- Adam18 (a disintegrin and metallopeptidase domain 18): enables, ISS PMID:10395895
- Adam24 (ADAM metallopeptidase domain 24): enables, ISS PMID:10395895
- Adam25 (ADAM metallopeptidase domain 25): enables, ISS PMID:10395895
- Adam26a (ADAM metallopeptidase domain 26A): enables, ISS PMID:10395895; ISS PMID:8146185
- Adam8 (a disintegrin and metallopeptidase domain 8): enables, TAS PMID:16831910
- Ccn1 (cellular communication network factor 1): enables, IDA PMID:12826661; IBA
- Ccn2 (cellular communication network factor 2): enables, IDA PMID:10446209; IBA
- Cd151 (CD151 antigen): enables, ISS; ISO; IEA; ISO PMID:17716972
- Cd9 (CD9 antigen): enables, IPI with Itgb1 PMID:10634791; IPI with Itga6 PMID:10634791; ISS; ISO; 1 more
- Cib2 (calcium and integrin binding family member 2): enables, IPI with PR:Q61738 (has input PR:Q61738) PMID:18611855
- Comp (cartilage oligomeric matrix protein): enables, IPI with Itgb3 (has input Itgb3) PMID:27151399
- Dab2 (disabled 2, mitogen-responsive phosphoprotein): enables, IMP PMID:15734730
- Emp2 (epithelial membrane protein 2): enables, IPI with Itgb1 PMID:12189152; IEA; ISO PMID:16216233
- Fbln5 (fibulin 5): enables, IDA PMID:11805835
- Fermt3 (fermitin family member 3): enables, IDA PMID:18278053; IDA PMID:19234461; IPI with Itgb2 PMID:19234461; IBA
- Gpnmb (glycoprotein (transmembrane) nmb): enables, IDA PMID:11114299; IBA
- Icam1 (intercellular adhesion molecule 1): enables, IEA; ISO; ISO PMID:23620790
- Icam4 (intercellular adhesion molecule 4): enables, IEA
- Icam5 (intercellular adhesion molecule 5, telencephalin): enables, IEA; ISS; ISO
- Ilk (integrin linked kinase): enables, ISS; ISO; IEA
- Itga5 (integrin alpha 5 (fibronectin receptor alpha)): enables, IPI with Itgb3 (has input Itgb3) PMID:8601592; IPI with Itgb5 (has input Itgb5) PMID:8601592; IPI with Itgb1 (has input Itgb1) PMID:8601592; IPI with Itgb6 (has input Itgb6) PMID:8601592; 2 more
- Itga6 (integrin alpha 6): enables, IPI with Itgb1 (has input Itgb1) PMID:1833411
- Itgav (integrin alpha V): enables, IPI with Itgb5 PMID:20826760; IEA; ISO
- Itgb1 (integrin beta 1 (fibronectin receptor beta)): enables, IPI with Itga6 (has input Itga6) PMID:1833411; IPI with Itga5 (has input Itga5) PMID:8601592; IBA; ISO; 1 more
- Itgb1bp1 (integrin beta 1 binding protein 1): enables, ISO; IBA; IEA
- Itgb3 (integrin beta 3): enables, IPI with Itga5 (has input Itga5) PMID:8601592; IBA; IEA; ISO
- Itgb5 (integrin beta 5): enables, IPI with Itgav PMID:20826760; IPI with Itga5 (has input Itga5) PMID:8601592; IBA; IEA
- Itgb6 (integrin beta 6): enables, IPI with Itga5 (has input Itga5) PMID:8601592; IBA; IEA
- Jam3 (junction adhesion molecule 3): enables, IPI with PR:P05555 (has input PR:P05555) PMID:16093349; IPI with Itgb2 (has input Itgb2) PMID:16093349; IBA; IEA; 1 more
- L1cam (L1 cell adhesion molecule): enables, IDA PMID:8557754
- Lama5 (laminin, alpha 5): enables, IDA PMID:11741585; IEA; ISO
- Lamb1 (laminin B1): enables, IMP PMID:9004048; IBA; IEA
- Lamb2 (laminin, beta 2): enables, IPI with Itgb1 (has input Itgb1) PMID:20566382; IPI with PR:Q61738 (has input PR:Q61738) PMID:20566382; IPI with Itga6 (has input Itga6) PMID:20566382; IEA
- Lilrb4a (leukocyte immunoglobulin-like receptor, subfamily B, member 4A): enables, IDA (has input integrin alphav-beta3 complex) PMID:11323698
- Lrp12 (low density lipoprotein-related protein 12): enables, IPI with Itgb1 PMID:37330909; IPI with Itga4 PMID:37330909
- Mfge8 (milk fat globule EGF and factor V/VIII domain containing): enables, IDA PMID:20826760; IDA PMID:12000961
- Nisch (nischarin): enables, IDA PMID:11121431; IEA
- Npnt (nephronectin): enables, IPI with Itga1 (has input Itga1) PMID:11546798; IDA PMID:19342381; IEA
- P4hb (prolyl 4-hydroxylase, beta polypeptide): enables, IPI with Itgb3 PMID:21670307; IEA; ISO
- Pdia4 (protein disulfide isomerase associated 4): enables, IPI with Itgb3 (has input Itgb3) PMID:28576878
- Plpp3 (phospholipid phosphatase 3): enables, IDA PMID:16099422; IEA; ISO
- Ppia (peptidylprolyl isomerase A): enables, IDA PMID:24429998
- Prkca (protein kinase C, alpha): enables, IPI with Itgb3 (occurs in osteoclast) PMID:16014375
- Sema7a (sema domain, immunoglobulin domain (Ig), and GPI membrane anchor, (semaphorin) 7A): enables, IPI with Itgb1 PMID:17377534; IPI with Itga1 PMID:17377534; IBA
- Spp1 (secreted phosphoprotein 1): enables, IDA PMID:22654117; IBA; IEA; ISO
- Svep1 (sushi, von Willebrand factor type A, EGF and pentraxin domain containing 1): enables, IMP PMID:28179430; IEA; ISO
- Tcam1 (testicular cell adhesion molecule 1): enables, IEA
- Thy1 (thymus cell antigen 1, theta): enables, IMP (has input UniProtKB:P06756; has input UniProtKB:P05106) PMID:18346467; IMP (has input UniProtKB:P06756; has input UniProtKB:P05106) PMID:22479590; IEA; ISO
- Timp2 (tissue inhibitor of metalloproteinase 2): enables, IDA PMID:15901773; ISO
- Tln1 (talin 1): enables, IMP PMID:20150896; IBA; ISO; IEA
- Tnn (tenascin N): enables, IDA PMID:14709716; IBA
- Vcam1 (vascular cell adhesion molecule 1): enables, IEA; ISO; ISO PMID:23620790

Genes annotated directly: enables, ISO; IEA (8):
Casr, Dmd, Gfap, Gfra1, Itga2, Itgb1bp2, Mmp14, Tspan8

Genes annotated directly: enables, ISS; IEA; ISO (15):
Col16a1, Angptl3, Selp, Cx3cl1, Fgf1, Tnc, Cdh26, Col4a3, Isg15, Cd81, Myh9, Igf2, Il1b, Slc6a4, Fgf2

Genes annotated directly: enables, ISO (22):
Ptk2 Lyn Itga7 Ptpn2 Anp32a Itga3 Egfr Lypd11 Pxn Cd177 Dst Cxadr Tnr App Thbs1 Lcp1 Lypd10 Tspan4 Gsk3b Nrg1 Jaml Frmd5

Genes annotated directly: enables, ISS; ISO (4):
Cxcl12, Jam2, Ptprz1, Vwf

Genes annotated directly: enables, IEA; ISO (24):
- Igf1 (insulin-like growth factor 1)
- Utrn (utrophin)
- Ptn (pleiotrophin)
- Cd40lg (CD40 ligand)
- Thbs4 (thrombospondin 4)
- Anxa7 (annexin A7)
- Cdh17 (cadherin 17)
- Col3a1 (collagen, type III, alpha 1)
- Src (src proto-oncogene, non-receptor tyrosine kinase)
- Fap (fibroblast activation protein)
- Ibsp (integrin binding sialoprotein)
- Lgals8 (lectin, galactose binding, soluble 8)
- S1pr2 (sphingosine-1-phosphate receptor 2)
- Icam2 (intercellular adhesion molecule 2)
- Syk (spleen tyrosine kinase)
- Fbn1 (fibrillin 1)
- F11r (F11 receptor)
- Adam17 (a disintegrin and metallopeptidase domain 17)
- Kdr (kinase insert domain protein receptor)
- Fbln1 (fibulin 1)
- S1pr3 (sphingosine-1-phosphate receptor 3)
- Hmgb1 (high mobility group box 1)
- Calr (calreticulin)
- Cd226 (CD226 antigen)

Genes annotated directly: enables, IBA; ISO (4):
Adam15, Adam9, Ccn5, Nf2

Genes annotated directly: enables, IBA; IEA; ISO (4):
- Ccn3 (cellular communication network factor 3)
- Esm1 (endothelial cell-specific molecule 1)
- Fn1 (fibronectin 1)
- Vtn (vitronectin)

Genes annotated directly: enables, IBA (11):
- Ccn4 (cellular communication network factor 4)
- Ccn6 (cellular communication network factor 6)
- Fermt1 (fermitin family member 1)
- Fermt2 (fermitin family member 2)
- Itgb2 (integrin beta 2)
- Itgb2l (integrin beta 2-like)
- Itgb4 (integrin beta 4)
- Itgb7 (integrin beta 7)
- Itgb8 (integrin beta 8)
- Itgbl1 (integrin, beta-like 1)
- Tln2 (talin 2)

Complexes and other annotated entities (8):
- Laminin111-nidogen complex: enables, NAS PMID:7797588
- Laminin211-nidogen complex: enables, NAS PMID:7797588
- Laminin221-nidogen complex: enables, NAS PMID:7797588
- Reelin complex: enables, IDA PMID:10939329
- Tenascin-W complex: enables, IPI PMID:14709716
- Thrombospondin 1 complex: enables, NAS PMID:16099885
- Thrombospondin 2 complex: enables, NAS PMID:15094115
- Thrombospondin 3 complex: enables, NAS PMID:15094115

Further genes annotated to more specific terms (3):
Madcam1, Emilin1, Itga9
